Ganglioside GM3 (d18:0/23:0)
Homo sapiens, Harmonizome dataset HMDB Metabolites of Enzymes

Link: http://www.hmdb.ca/metabolites/HMDB11922
Set type: metabolite
Association: protein-metabolite associations by manual literature curation
Measurement: association by literature curation

Genes (39):
PIGO, CD1B, PIGG, GBA2, CD1D, PIGC, PIGM, PIGQ, PIGF, PLEKHA8, PLEKHA8P1, PIGX, PIGN, PIGK, LBP, PIGP, PIGY, B3GALT5, CPTP, PIGU, GLTPD2, PIGW, PIGA, PIGT, GPAA1,
PIGZ, PIGV, PIGH, CD1A, PIGS, CD1E, NPC2, GLTP, GBGT1, PIGB, GM2A, PIGL, CD1C, B3GNT5
